Gene-disease associations from all sources, text mining included, DisGeNET
Organism: Homo sapiens
Each line gives the genes, then the name.

KIAA0586, CSPP1 -> Early ossification of capital femoral epiphyses
ATM, XRCC1, ARMC9 -> Early radiation dermatitis
GCG, TTR -> Early satiety
AGRP, FCGR1A, POLA1, ARTN -> Early syphilis, unspecified
PRDM8 -> Early-onset Lafora body disease
LDLR -> Early-onset coronary artery disease
GRIN2A -> Early-onset epileptic encephalopathy and intellectual disability due to GRIN2A mutation
CD33, STXBP1, METAP2, PDIK1L -> East Coast Fever
F5, TFPI -> East Texas bleeding disorder
SYNGAP1 -> Eating epilepsy
EGFR, ERBB2, KIT, TP53 -> Eccrine Papillary Adenocarcinoma
MAML2, CRTC1 -> Eccrine acrospiroma
ESR1 -> Eccrine ductal carcinoma
CEACAM5, IVL -> Eccrine mixed tumor of skin
GJB2 -> Eccrine nevus
BRAF, KRAS -> Eccrine papillary adenoma
SMUG1, AZIN2, GADL1 -> Echinococcosis, Hepatic
TLR4 -> Echinococcosis, Pulmonary
ATP5F1D, FBN1, FXN -> Echocardiogram abnormal
PIGY, CFTR, AFP, FOXP3 -> Echogenic Bowel
NACC1 -> Echogenic intracardiac focus
EXOC3L2, WDR19, LRRCC1 -> Echogenic kidneys
B2M, FCGRT -> Echovirus Infections
SLC17A5 -> Echovirus enteritis
PDGFC -> Ecthyma
CSF3 -> Ecthyma gangrenosum
COL6A2, SLC26A4 -> Ecthyma, Contagious
EDAR, EDARADD -> Ectodermal Dysplasia 3, Anhidrotic
NFKBIA -> Ectodermal Dysplasia, Anhidrotic, With T-Cell Immunodeficiency, Autosomal Dominant
IKBKG -> Ectodermal Dysplasia, Anhidrotic, with Immunodeficiency, Osteopetrosis, and Lymphedema
EDAR, EDARADD, WNT10A, EDA -> Ectodermal Dysplasia, Hypohidrotic, Autosomal Recessive
KRT85, HOXC13, KRT74 -> Ectodermal Dysplasia, Pure Hair-Nail Type
TERC -> Ectodermal dysplasia adrenal cyst
NECTIN4 -> Ectodermal dysplasia syndactyly syndrome
CDH3 -> Ectodermal dysplasia, ectrodactyly, and macular dystrophy
PKP1, DSP -> Ectodermal dysplasia/ skin fragility syndrome
ECT, ARSA, MRTFB -> Ectomesenchymal Chondromyxoid Tumor
ADAMTSL4, ADAMTSL4-AS2 -> Ectopia Lentis with Ectopia of Pupil
ADAMTSL4 -> Ectopia Lentis, Isolated, Autosomal Recessive
ASPH -> Ectopia Lentis, Spontaneous Filtering Blebs, and Craniofacial Dysmorphism
